# cochlea morphogenesis

Organism: Bos taurus
Source: Gene Ontology annotations
Aspect: biological process
Evidence codes: IEA electronic annotation

The process in which the cochlea is generated and organized.

Genes annotated directly: involved in, IEA (7):
- NECTIN3 (nectin cell adhesion molecule 3)
- TBX2 (T-box transcription factor 2)
- TIFAB (TIFA inhibitor)
- MYO3B (myosin IIIB)
- NEUROG1 (neurogenin 1)
- NECTIN1 (nectin cell adhesion molecule 1)
- HOXA1 (homeobox A1)

Identifier: GO:0090103
Parent terms: is a embryonic morphogenesis; part of inner ear morphogenesis; part of cochlea development
